Gene set: WM793
Species: Homo sapiens
Database: Harmonizome dataset CCLE Cell Line Gene CNV Profiles
Set type: cell line
Association: gene-cell line associations by copy number variation of gene across cell lines
Measurement: copy number variation by microarray

High copy number (270):
TRIM37, MTHFD1L, ASL, LOC493754, GUSB, VKORC1L1, GTF2IRD1P1, RABGEF1, LINC00174, CRCP, KCTD7, RASA4CP, SPDYE1, NEUROD6, STARD3NL, AOAH-IT1, HERPUD2, MIR1200, AOAH, GARS1, LOC401320, GGCT, NOD1, CRHR2, INMT,
ADCYAP1R1, AQP1, DKFZP586I1420, GHRHR, MATCAP2, ANLN, PPP1R17, GPR141, EPDR1, SFRP4, NME8, EEPD1, SEPTIN7, DPY19L2P1, PRR15, VPS41, FKBP14, MTURN, PLEKHA8, CFAP144P1, SCRN1, MIR550B1, MIR550A1, ZNRF2, LOC401324,
INMT-MINDY4, MINDY4, DPY19L1, ITPRID1, LINC00997, MIR550A2, ZNRF2P1, MIR550B2, LSM5, LOC100130673, NPSR1-AS1, AVL9, NPSR1, ELMO1, WIPF3, TRIL, LOC100506497, DPY19L1P1, JAZF1-AS1, TBX20, MPLKIP, AMPH, PDE1C, LOC100506895, NT5C3A,
MIR3943, C7orf25, MRPL32, CPVL, PSMA2, RP9P, CDK13, STK17A, POU6F2-AS1, PURB, LINC00957, MIR4657, AEBP1, MIR4649, POLM, PGAM2, DBNL, YKT6, MYL7, POLD2, GCK, YAE1, LOC646999, RALA, OGDH,
SNORA9, SNHG15, MYO1G, SNORA5A, SNORA5C, SNORA5B, KBTBD2, LINC00265, HOXA2, HOTAIRM1, HOXA1, TMED4, DDX56, NPC1L1, TPST1, COA1, BMPER, CAMK2B, BLVRA, MRPS24, URGCP-MRPS24, URGCP, PPIA, H2AZ2, TAX1BP1,
NACAD, FASTKD4, RAMP3, UBE2D4, POLR2J4, MIR148A, JAZF1, GLI3, ZMIZ2, INHBA-AS1, RP9, INHBA, SEPTIN7P2, RNY5, ADCY1, SNX10, CBX3, KIAA0087, IGFBP3, IGFBP1, LOC441204, HOXA11-AS, HOXA13, HOTTIP, HOXA11,
HNRNPA2B1, HOXA6, HOXA5, HOXA4, MIR196B, HOXA7, HOXA3, HOXA10-HOXA9, HOXA10-AS, HOXA9, HOXA10, HOXA-AS3, LINC02860, NFE2L3, CREB5, CHN2, SKAP2, NPY, FKBP9, CDC14C, OSBPL3, GSDME, CCM2, DPY19L2P3, ZNRF2P2,
MIR550A3, PALS2, NUP42, VWC2, EVX1, HIBADH, NUDCD3, CLK2P1, CCDC126, FAM221A, TRA2A, RPS2P32, MALSU1, GPNMB, IGF2BP3, LOC100130849, LINC02902, CYCS, NPVF, SPMIP4, LOC100506178, LINC00525, IL6, TOMM7, LOC646762,
PKD1L1-AS1, PRPS1L1, SNX13, HECW1, SNORD93, HYCC1, SP4, TMEM196, SP8, RPL23P8, ABCB5, ZPBP, SPMIP7, SUN3, C7orf57, HUS1, FERD3L, TNS3, CDCA7L, KLHL7, RAPGEF5, UPP1, MIR3146, POLR1F, MACC1-AS1,
MACC1, BBS9, FIGNL1, IKZF1, PKD1L1, KLHL7-DT, TWIST1, DNAH11, ITGB8, DDC-AS1, DDC, AP5Z1, MIR4656, COXFA4, FOXK1, ZDHHC4, INTS15, ZNF853, ZNF12, ABCA13, MIR339, STK31, CRPPA-AS1, BZW2, DKFZp434L192,
TFAMP1, PSMG3, PSMG3-AS1, RNF216P1, GRID2IP, FAM220A, PAPOLB, RADIL, KDELR2, RAC1, RBAKDN, RBAK, RBAK-RBAKDN, SCIN, MMD2, PMS2CL, CYTH3, ARL4A, GPR146, MICALL2

Low copy number (266):
ADH6 LRRK2 ENTPD1-AS1 CC2D2B NMRAL1 LOC100507053 AGXT2 NAV3 DNAJC27-AS1 CCDC83 CSRNP2 KRT81 IGFBP6 KRT7 LINC00592 ACVR1B ATG101 RARG TAMALIN CSAD ZNF740 ITGB7 ANKRD33 SLC61A1 SP7
ESPL1 MYG1 PFDN5 AAAS GTSF1 PCBP2 MAP3K12 ZNF385A GPR84 ITGA5 FIGNL2 AMHR2 MIR3198-2 TARBP2 COPZ1 MIR148B PRR13 HOXC10 HOXC13-AS HOXC11 HOXC13 HOTAIR HOXC12 NFE2 LINC02381
LOC100240734 MIR196A2 NPFF CALCOCO1 MIR4698 AMIGO2 PCED1B-AS1 PCED1B SYT1 SLC2A13 KRT86 EHF KRT6B KRT6A KRT6C KRT5 KRT3 KRT1 KRT72 KRT2 KRT73 KRT74 KRT76 KRT71 KRT82
LOC283335 KRT18 TMT1A HIGD1C LETMD1 TMPRSS12 SLC11A2 SP1 SNORA2B CCNT1 SPMIP11 MIR4701 ADCY6 C1QL4 TROAP DNAJC22 WNT10B DDX23 CACNB3 DDN KMT2D LOC100335030 SPATS2 PRPH PRKAG1
TUBA1A RND1 RHEBL1 TUBA1C KCNH3 FAM186B MCRS1 ARF3 FKBP11 LINC02874 KRT80 NEUROD4 NR4A1 TESPA1 PDE1B LACRT DCD NCKAP1L PPP1R1A GLYCAM1 MUCL1 SMUG1 MIR615 CBX5 HOXC5
HOXC4 SCN8A HNRNPA1 LOC100240735 HOXC6 HOXC8 HOXC9 LOC100652999 ATP5MC2 ATF7 SOAT2 LMBR1L DHH TUBA1B KRT78 KRT79 KRT77 TMBIM6 PRPF40B BCDIN3D BCDIN3D-AS1 RACGAP1 FAM186A COX14 CERS5
GPD1 FMNL3 AQP5 AQP6 LIMA1 LOC283332 MIR1293 AQP2 ASIC1 SMARCD1 TFCP2 POU6F1 BIN2 DAZAP2 CELA1 SLC4A8 RPAP3 SNORA2C SNORA2A KANSL2 MIR1291 WNT1 DRC2 IFITM2 IFITM3
IFITM1 FLJ12825 KRT4 EIF4B GALNT6 NCKAP5L INTS2 IGSF21 LARP4 SMAGP ENDOU COL2A1 TMEM106C H1-7 SENP1 OR10AD1 CCDC184 PFKM ASB8 ZNF641 LYLDT1 ANP32D LALBA OR8S1 ACVRL1
SLC38A2 RTL4 KRT8 FAIM2 DIP2B SLC48A1 AGBL1 KRT84 TNS2 SLC38A4 RAPGEF3 HDAC7 MIR3680-2 MIR3680-1 KRT83 LOC285692 ATF1 RBM20 TWF1 TRIM64B KRT75 ALG10B ZCRB1 YAF2 VDR
LPP IRAK4 PUS7L LINC00938 REDIC1 ABCD2 DBX2 SCAF11 KIF21A GXYLT1 SLC38A1 RACGAP1P1 PRICKLE1 PPHLN1 ARID2 PLEKHA8P1 CPNE8 CNTN1 ZNF423 KRT85 NCALD ADAMTS20 NELL2 SLC2A3 SBF2
ANO6 LINC00673 CEP170 SYTL5 TMEM117 SDCCAG8 PDZRN4 CD300C FNBP1 GGT7 SLC2A14 ARL15 TNFRSF19 SPRYD3 BCRP2 NCS1
